Organism: Homo sapiens
Source: Human Phenotype Ontology gene annotations

Genes with this phenotype in their diseases (20):
- ACTA1 (actin alpha 1, skeletal muscle): congenital myopathy 2c, severe infantile, autosomal dominant (OMIM:620278, 1/3)
- BORCS8 (BLOC-1 related complex subunit 8): neurodegeneration, infantile-onset, with optic atrophy and brain abnormalities (OMIM:620987, 2/5)
- CFL2 (cofilin 2): nemaline myopathy 7 (OMIM:610687, 1/2)
- COL6A2 (collagen type VI alpha 2 chain): Ullrich congenital muscular dystrophy 1B (OMIM:620727, 6/7); Bethlem myopathy 1B (OMIM:620725, 5/11)
- COL6A3 (collagen type VI alpha 3 chain): Ullrich congenital muscular dystrophy 1C (OMIM:620728, 4/5)
- COX11 (cytochrome c oxidase copper chaperone COX11): mitochondrial complex IV deficiency, nuclear type 23 (OMIM:620275, 1/2)
- DHRSX (dehydrogenase/reductase X-linked): congenital disorder of glycosylation, type 1DD (OMIM:301133, 3/4)
- EPG5 (ectopic P-granules 5 autophagy tethering factor): neurodevelopmental disorder with parkinsonism or other movement abnormalities (OMIM:621506, 2/5)
- FBN2 (fibrillin 2): congenital contractural arachnodactyly (OMIM:121050, 7/14)
- FILIP1 (filamin A interacting protein 1): neuromuscular disorder, congenital, with dysmorphic facies (OMIM:620775, 7/9)
- GNPAT (glyceronephosphate O-acyltransferase): rhizomelic chondrodysplasia punctata type 2 (OMIM:222765, 1/1)
- GTPBP2 (GTP binding protein 2): Jaberi-Elahi syndrome (OMIM:617988, 1/1)
- ITPR3 (inositol 1,4,5-trisphosphate receptor type 3): immunodeficiency 133 (OMIM:621254, 1/4)
- LMNA (lamin A/C): Emery-Dreifuss muscular dystrophy 2, autosomal dominant (OMIM:181350, 4/41)
- MEGF10 (multiple EGF like domains 10): congenital myopathy 10B (OMIM:620249, 3/4)
- NDC1 (NDC1 transmembrane nucleoporin): neurodevelopmental disorder with achalasia, polyneuropathy, and alacrima (OMIM:621328, 1/1)
- SCARF2 (scavenger receptor class F member 2): Van den Ende-Gupta syndrome (ORPHA:2460, occasional)
- SCN4A (sodium voltage-gated channel alpha subunit 4): congenital myopathy 22A, classic (OMIM:620351, 1/5)
- UGGT1 (UDP-glucose glycoprotein glucosyltransferase 1): Congenital disorder of glycosylation, type IICC (OMIM:621381, 1/2)
- UNC13A (unc-13 homolog A): neurodevelopmental disorder with hypotonia, epilepsy, and absent speech (OMIM:621455, 2/2)

Genes in whose patients this phenotype was looked for and not seen (2):
- DST (dystonin): lethal congenital contracture syndrome 12 (OMIM:621511, 0/1)
- COL6A1 : Bethlem myopathy 1A (OMIM:158810, 0/3)

Further genes annotated to more specific terms (105):
ADAMTS15, ALG14, ALG2, ANKLE2, ATP6V1E1, BAG3, BICD2, C19orf12, CHRNB1, CHRNG, CNTNAP1, COG8, COL12A1, COL25A1, COL6A1, CPT2, DDR2, DHX16, DMD, DONSON, DPAGT1, DPM1, EMD, ERCC1, ERCC6,
ERGIC1, ERLIN1, ERLIN2, ESCO2, FBN1, FDFT1, FHL1, FKBP10, FLNA, GFPT1, GJB2, GJB6, GLI3, GMPPB, GNB2, GNPTAB, HACD1, HS2ST1, ITGA7, JAG2, KAT6B, KLC4, KY, LBR, LGI4,
LIFR, LMBRD2, LMX1B, MAP3K20, MAU2, MEGF8, MYH3, MYL1, MYL11, MYL2, MYO9A, NALCN, NEDD4L, NFATC2, NT5C2, PI4KA, PIEZO2, PIGA, PIGY, PIK3R2, PLOD2, PSAT1, PSTPIP1, PTDSS1, PTH1R,
RNU4ATAC, RPL10, RTTN, SCYL2, SDHA, SDHAF1, SDHB, SDHD, SELENON, SIK3, SLC18A3, SLC25A46, SLC39A8, SLC6A1, SLC6A11, SNAP25, SRD5A3, SVIL, SYT2, TAF4, TELO2, TGFB2, THOC2, TPM2, TPM3,
TRIM2, TRPV4, UBA1, UFC1, ZBTB20

Phenotype: Knee contracture
Lack of full passive range of motion (restrictions in flexion, extension, or other movements) of the knee joint resulting from structural changes of non-bony tissues, such as muscles, tendons, ligaments, joint capsules and/or skin.
Identifier: HP:0034671
Synonyms: Contracture of knee; Contracture of the knees; Knee contractures
Parent terms: is a Abnormal knee morphology
Child terms with annotated genes: Knee flexion contracture (109); Knee extension contracture (1)
